Organism: Rattus norvegicus
Source: miEAA, miRTarBase mature

microRNAs (6):
- rno-miR-497-5p
- rno-miR-29c-3p
- rno-miR-29b-3p
- rno-miR-24-3p
- rno-miR-29a-3p
- rno-miR-298-5p

microRNA set: Stx1a
